Organism: Homo sapiens
Source: miEAA, GO Annotations indirect mature

microRNAs (1):
hsa-miR-335-5p

microRNA set: negative regulation of adaptive immune memory response (GO:1905675)
